Organism: Mus musculus
Source: Mouse Genome Informatics, Mammalian Phenotype annotations of single-gene genotypes

Genes whose perturbation gives this phenotype (15):
- Aqp12 (aquaporin 12): Aqp12<tm1Rai>/Aqp12<tm1Rai> PMID:19726746
- Ctrb1 (chymotrypsinogen B1): Ctrb1<em1Toth>/Ctrb1<em1Toth> PMID:30076839
- Ctrc (chymotrypsin C): Ctrc<m1>/Ctrc<m1> PMID:31211695
- Cuzd1 (CUB and zona pellucida-like domains 1): Cuzd1<tm1Ljm>/Cuzd1<tm1Ljm> PMID:12401800
- F2rl1 (F2R like trypsin receptor 1): F2rl1<tm1Bpd>/F2rl1<tm1Bpd> PMID:15458925
- Il1rl1 (interleukin 1 receptor-like 1): Il1rl1<tm1Anjm>/Il1rl1<tm1Anjm> PMID:22542450
- Mir216a (microRNA 216a): Mir216a<em2Uf>/Mir216a<em2Uf> PMID:31367007; Mir216a<em1Uf>/Mir216a<em1Uf> PMID:31367007
- Mir216b (microRNA 216b): Mir216b<em1Uf>/Mir216b<em1Uf> PMID:31367007
- Mir217 (microRNA 217): Mir217<em2Uf>/Mir217<em2Uf> PMID:31367007; Mir217<em1Uf>/Mir217<em1Uf> PMID:31367007
- Pax6 (paired box 6): Pax6<Sey-4H>/Pax6<+> PMID:17660683
- Pzp2 (PZP alpha-2-macroglobulin like 2): Pzp<tm1Vln>/Pzp<tm1Vln> PMID:7544347
- Slc39a5 (solute carrier family 39 (metal ion transporter), member 5): Slc39a5<tm1.1Gka>/Slc39a5<tm1.1Gka> PMID:24303081
- Sycn (syncollin): Sycn<tm1Rja>/Sycn<tm1Rja> PMID:11839820
- Tlr5 (toll-like receptor 5): Tlr5<tm1Flv>/Tlr5<tm1Flv> PMID:20203013
- Ttc39aos1 (Ttc39a opposite strand RNA 1): Ttc39aos1<em1Bcgen>/Ttc39aos1<em1Bcgen> PMID:33512718

Phenotype: increased susceptibility to induced pancreatitis
more likely than normal to develop an inflammatory response, or an increased inflammatory response in the pancreatic tissue after experimental manipulation
Identifier: MP:0004761
Synonyms: decreased resistance to induced pancreatitis
Parent terms: is a pancreas inflammation
